Organism: Mus musculus
Source: Enrichr library WikiPathways 2016
Set type: genes taking part in a curated pathway
Resource: http://www.wikipathways.org/index.php/Download_Pathways

Genes (43):
- Aadat (aminoadipate aminotransferase)
- Aanat (arylalkylamine N-acetyltransferase)
- Acat1 (acetyl-Coenzyme A acetyltransferase 1)
- Acmsd (amino carboxymuconate semialdehyde decarboxylase)
- Afmid (arylformamidase)
- Aldh1a1 (aldehyde dehydrogenase family 1, subfamily A1)
- Aldh1a2 (aldehyde dehydrogenase family 1, subfamily A2)
- Aldh2 (aldehyde dehydrogenase 2, mitochondrial)
- Aldh3a2 (aldehyde dehydrogenase family 3, subfamily A2)
- Aldh9a1 (aldehyde dehydrogenase 9, subfamily A1)
- Aoc1 (amine oxidase, copper-containing 1)
- Aox1 (aldehyde oxidase 1)
- Cat (catalase)
- Cyp19a1 (cytochrome P450, family 19, subfamily a, polypeptide 1)
- Cyp1a1 (cytochrome P450, family 1, subfamily a, polypeptide 1)
- Cyp1a2 (cytochrome P450, family 1, subfamily a, polypeptide 2)
- Cyp1b1 (cytochrome P450, family 1, subfamily b, polypeptide 1)
- CYP2C18
- Cyp2e1 (cytochrome P450, family 2, subfamily e, polypeptide 1)
- CYP2F1
- CYP2J2
- CYP4F12
- Cyp7b1 (cytochrome P450, family 7, subfamily b, polypeptide 1)
- Ddc (dopa decarboxylase)
- Dhcr24 (24-dehydrocholesterol reductase)
- Echs1 (enoyl Coenzyme A hydratase, short chain, 1, mitochondrial)
- Gcdh (glutaryl-Coenzyme A dehydrogenase)
- Haao (3-hydroxyanthranilate 3,4-dioxygenase)
- Hadh (hydroxyacyl-Coenzyme A dehydrogenase)
- Hsd17b10 (hydroxysteroid (17-beta) dehydrogenase 10)
- Ido1 (indoleamine 2,3-dioxygenase 1)
- Inmt (indolethylamine N-methyltransferase)
- Kynu (kynureninase)
- Maob (monoamine oxidase B)
- Mdm2 (MDM2 proto-oncogene)
- Ogdh (oxoglutarate (alpha-ketoglutarate) dehydrogenase (lipoamide))
- Prmt1 (protein arginine N-methyltransferase 1)
- Rnf25 (ring finger protein 25)
- Tdo2 (tryptophan 2,3-dioxygenase)
- Tph1 (tryptophan hydroxylase 1)
- Ube3a (ubiquitin protein ligase E3A)
- Ubr5 (ubiquitin protein ligase E3 component n-recognin 5)
- Wars1 (tryptophanyl-tRNA synthetase1)

Gene list: Tryptophan metabolism Mus musculus WP79
